SOX4 (SRY-box transcription factor 4)
Homo sapiens, ChEA3, Enrichr query co-occurrence library

Content: the 300 genes that most often appear with the factor in gene lists submitted for enrichment analysis

Co-occurring genes (299):
EGR1, JUN, NCOA3, FOS, DDIT4, BHLHE40, MARCKSL1, PXDN, DUSP6, CDKN1A, MYC, ID2, MARCKS, CCND1, TXNIP, ID3, THBS1, VIM, ZFP36L1, PHLDA1, TUBA1A, KLF6, RHOB, RGS2, DDR2,
GATD3, AURKB, ITM2C, CD44, ENC1, CCND2, BTG1, IER3, PLK2, SGK1, TPM1, CCN1, DUSP12, VCAN, CCN2, SOX9, DUSP4, HOOK2, FN1, TOP2A, PMEPA1, IGFBP3, TSC22D1, TRIB1, GADD45A,
ARL4C, NREP, LRIG1, CXXC1, BTG2, COL1A1, JUNB, EFNB2, STMN1, SMIM29, RRM2, KLF4, TGFBI, ID1, ATP1B1, SLC38A1, ANXA2, CITED2, CD24, BASP1, NFKBIA, TCF7L2, SERPINE2, HSPB1, SPARC,
VEGFA, CLU, ATF3, GDF15, SERPINE1, EMP1, GADD45B, DPYSL2, TUBB2A, CTDSP2, CXCR4, COL4A1, ANXA1, NFIB, PRSS23, LGALS1, RND3, CEBPB, S100A10, JUND, TMSB10, FOSL2, IGFBP5, ABCA1, NDRG1,
ZFP36L2, CD9, S100A4, FSCN1, ERRFI1, TNC, INSIG1, ZFP36, PBX1, IRS2, ACTB, HSPA8, ARID5B, ACTN1, S100A6, GJA1, TIMP2, DUSP5, TSC22D3, CCL2, TIMP3, SMAD7, CSTB, LGALS3, CYP1B1,
APP, FSTL1, IFITM3, DLEC1, ALCAM, GLUL, HMOX1, IGFBP2, JAG1, SOX11, DPYSL3, PRNP, MT2A, TIMP1, SLC38A2, MDK, IGFBP4, HIF1A, PLAU, HMGCS1, ADAMTS1, IGF1R, TNFRSF12A, RUNX1, AHNAK,
SERPINH1, CNN3, FTH1, CEBPD, MEF2C, TNFRSF21, ADM, MKI67, BCL6, SULF2, MMP2, S100A11, MLF2, CDH2, FABP5P1, ETS1, COL1A2, MAFB, TGFBR2, GSN, NR4A2, PMAIP1, EZR, COL5A2, FHL2,
SOCS2, IRF1, ITGA6, AKAP12, CDK1, TRIB2, B2M, NR2F2, TUBB2B, COL5A1, TAGLN2, CDK6, TGIF1, CXCL10, HOOK1, UBE2C, SLC2A3, MTHFD2, ANXA3, PIK3R1, CCNG2, COL4A2, COL3A1, NRP1, NFIL3,
BCL11A, HSP90AA1, CDC20, FOXO3, PTMA, SERPINB8, KRT18, ADGRG1, STAT1, SOCS3, SLC7A5, CCNA2, SLC22A5, POLR1G, CELSR1, TRAF3, CIRBP, HMGB2, SMAD3, EGR2, TGM2, TNFAIP3, CKB, DBN1, TGFB2,
ICAM1, MMP14, TUBA1B, GNAS, SLC25A21, NEDD9, CDKN1C, MRPS12, SQLE, F2R, ARRDC3, FAT1, TUBB3, HSPA5, ZFHX3, H1-2, PTGS2, MEST, FOXO1, PHGDH, ACTG1, NFIA, HBEGF, HMGA2, ZMIZ1,
PLPP3, DHRS3, CADM1, MAF, MCL1, BAMBI, MYH9, PTP4A3, SEMA3C, NUSAP1, TINAGL1, IER2, LONP1, HHAT, FZR1, TPM4, NUAK1, CKS2, JUP, SDC1, CTSD, PRKCSH, PRC1, GADD45G, CSRP2,
XBP1P1, EPAS1, KLF10, WSB1, NRIP1, PKN1, KLF9, PNRC1, H1-0, TM4SF1, TENT5A, GRN, PDLIM1, DNPEP, IGFBP7, FADS1, ETS2, KDM5B, CA2, SPRY1, LMNA, MTCH1, SATB1, EPRS1
